GO term: vitamin A metabolic process
Species: Macaca mulatta
Database: Gene Ontology annotations
Description: The chemical reactions and pathways involving any of the vitamin A compounds, retinol, retinal (retinaldehyde) and retinoic acid, all of which are derivatives of beta-carotene.
Identifier: GO:0006776
Synonyms: vitamin A metabolism
Parent terms: is a retinoid metabolic process
Aspect: biological process
Evidence codes: IBA biological aspect of ancestor; IEA electronic annotation

Genes annotated directly (2):
- RBP1 (retinol binding protein 1): involved in, IEA
- LRAT (lecithin retinol acyltransferase): involved in, IBA
